miR-145-5p (seed UCCAGUU)
Homo sapiens, TargetScanHuman 8.0

Members: hsa-miR-145-5p GUCCAGUUUUCCCAGGAAUCCCU; hsa-miR-5195-3p AUCCAGUUCUCUGAGGGGGCU

Method: default predictions from seed matches in 3' UTRs; a lower score predicts stronger repression

Cumulative weighted context++ score -0.4 or lower (71):
- ABCE1 (ATP binding cassette subfamily E member 1)
- ABHD17B (abhydrolase domain containing 17B, depalmitoylase)
- ABHD17C (abhydrolase domain containing 17C, depalmitoylase)
- ABRACL (ABRA C-terminal like)
- ACTB (actin beta)
- ACTG1 (actin gamma 1)
- ADD3 (adducin 3)
- AGFG1 (ArfGAP with FG repeats 1)
- AKAP9 (A-kinase anchoring protein 9)
- ATP11AUN (ATP11A upstream neighbor lncRNA)
- ATP6V0B (ATPase H+ transporting V0 subunit b)
- BIRC2 (baculoviral IAP repeat containing 2)
- BLOC1S6 (biogenesis of lysosomal organelles complex 1 subunit 6)
- CAMK1D (calcium/calmodulin dependent protein kinase ID)
- CASZ1 (castor zinc finger 1)
- CITED2 (Cbp/p300 interacting transactivator with ED-rich tail 2)
- CSRNP2 (cysteine and serine rich nuclear protein 2)
- CTNNBIP1 (catenin beta interacting protein 1)
- DAB2 (DAB adaptor protein 2)
- DAW1 (dynein assembly factor with WD repeats 1)
- DERL2 (derlin 2)
- DST (dystonin)
- DUSP6 (dual specificity phosphatase 6)
- ENHO (energy homeostasis associated)
- ERG (ETS transcription factor ERG)
- EXOC8 (exocyst complex component 8)
- FAM135A (family with sequence similarity 135 member A)
- FGF5 (fibroblast growth factor 5)
- FKBP3 (FKBP prolyl isomerase 3)
- FLI1 (Fli-1 proto-oncogene, ETS transcription factor)
- FSCN1 (fascin actin-bundling protein 1)
- GABARAPL2 (GABA type A receptor associated protein like 2)
- GALNT1 (polypeptide N-acetylgalactosaminyltransferase 1)
- GLIS1 (GLIS family zinc finger 1)
- GMFB (glia maturation factor beta)
- GRB10 (growth factor receptor bound protein 10)
- HHEX (hematopoietically expressed homeobox)
- ITGB8 (integrin subunit beta 8)
- KCNA4 (potassium voltage-gated channel subfamily A member 4)
- KLF5 (KLF transcription factor 5)
- MAP3K1 (mitogen-activated protein kinase kinase kinase 1)
- MBTD1 (mbt domain containing 1)
- MDFIC (MyoD family inhibitor domain containing)
- MPLKIP (M-phase specific PLK1 interacting protein)
- MRTFB (myocardin related transcription factor B)
- MYO5A (myosin VA)
- OTOR (otoraplin)
- PGM3 (phosphoglucomutase 3)
- PLCE1 (phospholipase C epsilon 1)
- PPP3CA (protein phosphatase 3 catalytic subunit alpha)
- PPP4R2 (protein phosphatase 4 regulatory subunit 2)
- PRPSAP2 (phosphoribosyl pyrophosphate synthetase associated protein 2)
- RNF170 (ring finger protein 170)
- RTKN (rhotekin)
- SCAMP3 (secretory carrier membrane protein 3)
- SEMA3A (semaphorin 3A)
- SERGEF (secretion regulating guanine nucleotide exchange factor)
- SKP1 (S-phase kinase associated protein 1)
- SNX24 (sorting nexin 24)
- SOX9 (SRY-box transcription factor 9)
- SPSB4 (splA/ryanodine receptor domain and SOCS box containing 4)
- SRGAP2 (SLIT-ROBO Rho GTPase activating protein 2)
- SWAP70 (switching B cell complex subunit SWAP70)
- TENT2 (terminal nucleotidyltransferase 2)
- TFRC (transferrin receptor)
- TMEM178A (transmembrane protein 178A)
- TPT1 (tumor protein, translationally-controlled 1)
- UBXN4 (UBX domain protein 4)
- UXS1 (UDP-glucuronate decarboxylase 1)
- VASN (vasorin)
- YTHDF2 (YTH N6-methyladenosine RNA binding protein F2)

Score from -0.4 to -0.2 (233):
JPH1 GCLM C5orf15 G3BP1 MYL12A SP9 HTR1F ATXN2 EXOC2 ATF1 FBXL3 CCZ1 LOX AC023590.1 CSTF3 BRI3BP SRSF10 TMOD3 NTN4 BLOC1S2 U2AF2 KLHL18 KIF21A MOCS2 KLF14
PHRF1 EPB41L5 TPM3 AP2B1 CC2D2B TRIM44 HTATSF1 UBASH3A MPZL2 PAN2 CFTR MRPL17 PGD ALKBH1 CRKL SLC25A25 RASA1 SMAD3 PTGFR TPM4 PSAT1 STK38L CCNL1 APPL1 DENND4B
LPIN2 EPB41L4A CACNA1D SOCS7 REV3L BCR DLG4 HTR2A SMCHD1 CRISPLD2 CCDC107 HELLS SNX15 PAQR9 CAMK2D NDFIP2 YTHDC1 THUMPD3 OSBPL1A SLC25A30 KIF3A TSPAN6 OS9 AARS1 RAB5C
CABLES1 ARF6 TBC1D15 CD40 SLC7A8 ERN1 MEST EYA4 TMOD1 PCSK5 SNX8 ERF EPS15 NAA50 ARHGAP24 POTEF SLITRK4 TRIM2 CDCA3 DYRK1A HSPBAP1 ANKRD28 EFNA1 ARHGAP6 POTEG
RLIM ZNF521 HECW2 NEDD9 ADAM17 MTX3 CAMSAP2 INO80 UBALD2 ARPC5 ST6GALNAC3 KCNJ6 ECHDC1 SMIM15 MAGI2 SELENOI ZBTB33 DRG1 PXN UBE2V1 DRGX ZNF436 ZFYVE9 PBX3 ARL11
PLA2G4A NET1 DYNLT5 NECTIN3 ARL5B GGT7 XRN1 CCZ1B GFRA1 UNC119B RPS6KA6 MRGBP ABCA1 CISD2 CBFB SERPINE1 MTF1 GOLM2 TNFRSF11B MBD2 UBA6 SEMA6A TVP23C-CDRT4 SAMD5 BRCC3
FUT9 TBPL1 SMAD5 TAGLN2 GPR137C DAGLA ERMP1 CAV2 SNTB2 AL354993.1 RGS7 TTC4 GJB7 FBXO28 ELF2 SRGAP1 EIF4EBP2 PALS1 SNX27 ADAMTS5 CIRBP STAM RASA2 CASTOR2 SPOP
CABP1 EBF3 HS6ST1 LDLRAD3 ADPGK BTG1 PODXL STMP1 NUDT4 NSUN4 ZNF451 AP3S1 SPATS2 ELMO1 IPMK ERLIN1 TGFBR2 IGSF5 PCBP2 HLTF PRKX NR4A2 CCN1 APH1A BTF3L4
H2AX CCDC149 SSBP3 HOMER2 BACH2 POTEM TGFB2 CCDC62 CLINT1 ACTR3 RBM3 ANGPT2 FOXO1 DACH1 FNDC3B GTPBP8 PDCD4 CACHD1 STC1 ARL6IP5 KATNBL1 KCNMB4 SLITRK6 NUAK1 GLIS3
ACVR1B PLCL2 CCDC25 YES1 HOXA5 CHP1 ESCO2 CDC37L1

Score weaker than -0.2, or not scored (603):
ABCC1 ABI2 ABLIM2 ABR AC004381.6 ACER2 ACHE ACSL4 ACVR2A ADAM19 ADAMTS2 ADCYAP1 ADGRD1 ADNP ADRA2B AFF3 AGMO AGPAT3 AIFM1 AKAP12 AKIRIN1 AKIRIN2 AKT3 ALDH6A1 AMOTL2
ANGEL2 ANKFY1 ANKRD52 ANO6 ANTXR2 AP1G1 APH1B APPBP2 AQR ARAP2 AREL1 ARFGEF1 ARHGAP12 ARHGAP21 ARHGAP26 ARHGAP28 ARHGAP29 ARHGAP32 ARHGEF12 ARID2 ARIH1 ASAP2 ASB14 ASGR1 ASPHD2
ATAD2B ATOSA ATP1A2 ATP1B4 ATRX ATXN7L1 ATXN7L3 AUTS2 BAZ2A BBOF1 BEX3 BICC1 BMP3 BRWD3 BSN BTD C1orf220 C1QL4 CA12 CABP7 CACNB2 CADM1 CALU CAMKK1 CAPRIN1
CAPZB CARMIL1 CASP10 CC2D1B CCDC120 CCDC80 CCND2 CCNG2 CCR7 CD28 CDC73 CDH2 CDK6 CDR2L CECR2 CELSR1 CFAP91 CFL2 CLCN3 CLEC16A CLIP1 CLMN CLSTN2 CNOT6L CNTN4
COL4A3 COLQ CORO2B COX4I1 COXFA4 CPEB1 CPEB3 CPEB4 CPSF6 CREB5 CREBRF CRIM1 CRK CRNKL1 CRTC1 CRYBB3 CSMD3 CTNNA2 CTNND1 CUL5 CYB561 DAG1 DCUN1D1 DDI2 DDX17
DDX46 DDX49 DDX6 DENND5B DHX15 DIP2A DLC1 DLX6 DNAJA3 DNAL1 DNMT3A DOCK9 DOK6 DPH5 DPY19L4 DPYSL2 DSCAM DUOXA1 DUT DYRK1B E2F3 EBF1 ECE1 EEA1 EEF1AKMT3
EEF2K EFNA3 EFNB3 EIF2AK2 EIF3J EIF4A2 EIF4B EIF4E3 ELAVL4 ELK3 ELK4 ENTREP2 EPC1 EPN1 ERBB3 ERBB4 ERP44 ETNK1 ETS1 ETS2 EXOC5 EXT1 EYA3 FAHD2A FAM107B
FAM174B FAM47E FANCA FAXC FBXO34 FBXO40 FBXO45 FER FGD6 FGF10 FGF14 FLJ00104 FLNB FLRT1 FLT1 FMNL2 FN1 FNDC3A FREM1 FRS2 FRYL FUS FXR1 FYN FZD4
GABARAPL1 GABBR2 GAREM1 GARRE1 GCC2 GDNF GDPD5 GIGYF1 GINS2 GIT1 GJA5 GK5 GNB1 GOPC GPBP1 GPHN GPRC5A GSDMA GSTO2 GXYLT1 HAPSTR1 HCN1 HDLBP HECTD1 HEPHL1
HIC2 HIPK2 HIPK3 HMGB3 HNRNPH2 HOXA9 HOXB6 HOXC11 HYCC1 IGF1R IKZF2 IKZF3 INHBB IPO7 IPPK IRS1 ITPRIPL2 IVNS1ABP KANK2 KCNA1 KCNB1 KCNC2 KCNH1 KCNJ12 KCNN3
KDM6A KDM7A KIAA0319L KIAA0930 KIAA1586 KIAA1958 KIFAP3 KLF4 KLHDC10 KLHL11 KLHL15 KLHL27 KLHL28 KLHL6 KPNB1 LANCL3 LARP4 LARP4B LASP1 LDB1 LENG8 LHFPL2 LMBR1L LMBRD2 LMNB2
LRG1 LRP2 LRRC40 LRRC8B LYVE1 MAF MAK16 MAP2K6 MAP3K11 MAP3K3 MAP3K5 MAP3K7CL MAP4K2 MAP4K4 MAPK4 MARVELD2 MCF2L MDFI MED13 MEIS1 MFSD2A MFSD6 MGAT4B MICAL3 MIER3
MMP16 MMP19 MOB3B MOSMO MPZL1 MSI2 MTDH MTUS1 MYCN MYO1D MYO6 MYRF N4BP2L1 NAA25 NAA30 NAA40 NAP1L1 NAV3 NBEAL1 NCALD NCSTN NECTIN1 NEDD4L NEGR1 NEXMIF
NFE2L1 NFIA NFIB NINJ1 NINL NLGN1 NRARP NRAS NRIP3 NTNG1 NUCKS1 NUDT21 NUDT3 NUFIP2 NWD1 NXPE3 OCIAD2 OGT ONECUT2 ORC2 ORC4 OTUD7B P3H2 P4HA1 PAFAH1B2
PAK4 PAK5 PALM2AKAP2 PANK3 PAOX PARVA PAX3 PAXBP1 PCDH9 PCDHB16 PCYOX1 PCYT1B PDE3A PDE7A PDE7B PDGFD PEAK1 PEDS1 PEDS1-UBE2V1 PEG10 PGAP4 PHACTR2 PHACTR4 PHB2 PHF20
PHF21A PHLDB2 PI4K2B PKHD1 PKN2 PLAGL2 PLEKHM3 PLXDC2 PLXNA2 PLXND1 PMP22 PNPT1 POGK POTED POTEI PPIP5K2 PPL PPM1D PPP1R9A PPP4R1L PPP6C PRDM1 PRKD2 PRKD3 PRR14L
PSD3 PSEN1 PTPN12 PTPN3 PURA QKI QSER1 RAB11FIP4 RAB14 RAB18 RAB21 RAB3C RABL3 RAD18 RAG1 RAPGEF2 RAPH1 RASAL2 RASSF2 RASSF5 RBM20 RBM23 RBPMS RBPMS2 RC3H1
RCAN1 RFX3 RGPD3 RGPD4 RGPD5 RGPD6 RGPD8 RHBDD1 RILPL1 RIMS1 RIN2 RMI2 RNF216 ROCK1 RORB RP11-192H23.4 RPA1 RPL36A-HNRNPH2 RPP14 RPS6KA3 RPS6KB1 RREB1 RRP7A RSF1 RUNX3
S1PR1 SAP30L SBF2 SCARB1 SEC62 SEL1L3 SENP1 SENP2 SENP7 SERINC5 SESN3 SET SFPQ SFXN1 SH2B3 SH3BGRL2 SH3BP1 SHH SIK2 SIKE1 SIRPA SKOR1 SLC12A6 SLC16A2 SLC1A2
SLC25A11 SLC25A36 SLC26A2 SLC27A1 SLC35B3 SLC35D1 SLC35E1 SLC38A2 SLC49A3 SLC4A4 SLC4A5 SLC7A1 SLC8A1 SLC8A3 SMAD1 SMAD2 SMAD4 SMARCA5 SMCR8 SMTNL2 SNTB1 SOS2 SOX11 SP1 SP3
SP8 SPTLC2 SPTY2D1 SRGAP3 SRRD ST3GAL6 STIM2 STK25 STX16 SUCO SUGT1 SULF2 SUN1 TAOK1 TBC1D12 TBC1D14 TBX15 TCF4 TENM2 TENT4B TERF2 TET2 TEX56P TLL1 TLN1
TLN2 TLR4 TM9SF4 TMCC3 TMEM123 TMEM135 TMEM167A TMEM255A TMEM33 TMEM63B TMEM65 TNFSF12-TNFSF13 TNFSF13 TOMM40 TOMM40L TRAPPC10 TRIM13 TRIO TSC22D2 TSHZ2 TSKU TSPAN14 TSPYL4 TTC14 TULP4
TYRO3 UBE2W UBN2 UBTD2 UBTF UGCG UGGT1 UHMK1 USP13 USP31 USP37 USP38 USP46 UTY VAMP4 VANGL1 VAPA VEZF1 VGLL2 VGLL4 VPS26A WDFY2 WDR73 WNT2B WNT8B
WWC2 XYLT1 YWHAG ZBTB10 ZBTB20 ZBTB43 ZBTB46 ZBTB6 ZBTB8A ZC2HC1C ZCCHC2 ZDHHC8 ZEB2 ZFHX2 ZFHX4 ZFPM2 ZFYVE1 ZFYVE26 ZHX2 ZNF395 ZNF423 ZNF446 ZNF512B ZNF516 ZNF704
ZNRF2 ZRANB3 ZSWIM6
